Relations of Homo sapiens ROPN1 in curated interaction databases, through Pathway Commons

ROPN1 interacts with AKAIN1 (IntAct/BioGRID) [PMID 32296183]; AKAP11 (BioGRID) [PMID 33961781]; AKAP14 (IntAct/BioGRID) [PMID 32296183]; AKAP3 (BioGRID/HPRD) [PMID 11278869]; AKAP5 (IntAct/BioGRID) [PMID 32296183]; AKAP7 (IntAct/BioGRID) [PMID 25416956, 32296183]; AKAP9 (BioGRID) [PMID 33961781]; AP1M1 (IntAct/BioGRID) [PMID 32296183]; BTBD16 (IntAct/BioGRID) [PMID 32296183]; CDC37 (IntAct/BioGRID) [PMID 32296183]; CEP57L1 (IntAct/BioGRID) [PMID 25416956]; CKS1B (IntAct/BioGRID) [PMID 25416956, 32296183]; CNST (IntAct/BioGRID) [PMID 25416956, 29892012, 31515488]; DBF4B (IntAct/BioGRID) [PMID 32296183]; ERCC3 (IntAct/BioGRID) [PMID 32296183]; FAM110A (IntAct/BioGRID) [PMID 32296183]; FAM153A (IntAct/BioGRID) [PMID 32296183]; FAM153B (IntAct/BioGRID) [PMID 32296183]; FAM161A (IntAct/BioGRID) [PMID 32296183]; FAM90A1 (IntAct/BioGRID) [PMID 32296183]; GNL3L (IntAct/BioGRID) [PMID 25416956, 31515488, 32296183]; GPKOW (IntAct/BioGRID) [PMID 25416956, 32296183]; HNRNPUL1 (IntAct/BioGRID) [PMID 25416956, 31515488]; KIAA0753 (IntAct/BioGRID) [PMID 32296183]; KIF9 (IntAct/BioGRID) [PMID 25416956].
ROPN1 interacts with LENG1 (IntAct/BioGRID) [PMID 25416956, 31515488, 32296183]; LMO4 (IntAct/BioGRID) [PMID 32296183]; LNX1 (IntAct/BioGRID) [PMID 25416956, 29892012, 31515488]; LNX2 (IntAct/BioGRID) [PMID 27107012]; MBNL1 (IntAct/BioGRID) [PMID 28514442, 33961781]; NTAQ1 (IntAct/BioGRID) [PMID 27107012, 32296183]; PAXX (BioGRID) [PMID 33961781]; PCNT (BioGRID) [PMID 33961781]; PICK1 (IntAct/BioGRID) [PMID 32296183]; PKP2 (IntAct/BioGRID) [PMID 32296183]; POLR3C (IntAct/BioGRID) [PMID 25416956]; PPM1B (BioGRID) [PMID 33961781]; PRDM6 (IntAct/BioGRID) [PMID 32296183]; PRKAA1 (IntAct/BioGRID) [PMID 25416956, 31515488]; PRKACG (BioGRID) [PMID 33961781]; PRKAR2B (IntAct/BioGRID) [PMID 28514442, 33961781]; PSMA1 (IntAct/BioGRID) [PMID 25416956, 32296183]; RHPN1 (HPRD) [PMID 10591629]; ROPN1B (IntAct/BioGRID) [PMID 28514442, 33961781]; RTP5 (IntAct/BioGRID) [PMID 25416956, 32296183]; SDCBP (IntAct/BioGRID) [PMID 25416956, 32296183]; SERTAD1 (IntAct/BioGRID) [PMID 25416956]; SLC27A2 (IntAct/BioGRID) [PMID 28514442]; SORBS3 (IntAct/BioGRID) [PMID 32296183]; SPA17 (IntAct/BioGRID/HPRD) [PMID 10591629, 17551920, 25416956, 32296183].
ROPN1 interacts with SPG21 (IntAct/BioGRID) [PMID 32296183]; SYTL4 (IntAct/BioGRID) [PMID 32296183]; TEX101 (IntAct) [PMID 30097533]; TRIM3 (IntAct/BioGRID) [PMID 32296183]; TSGA10IP (IntAct/BioGRID) [PMID 32296183]; TSHZ3 (IntAct/BioGRID) [PMID 32296183]; TSNAXIP1 (IntAct/BioGRID) [PMID 27107012]; TULP3 (IntAct/BioGRID) [PMID 25416956]; UBE2W (IntAct/BioGRID) [PMID 25416956]; VPS33A (IntAct/BioGRID) [PMID 32296183]; XKR3 (IntAct/BioGRID) [PMID 25416956].